microRNA set: GO2000065 negative regulation of cortisol biosynthetic process
Species: Mus musculus
Database: miEAA, miRWalk GO mature

microRNAs (4):
mmu-miR-9-5p, mmu-miR-541-5p, mmu-miR-223-3p, mmu-miR-324-3p
